Organism: Bos taurus
Source: Gene Ontology annotations
Aspect: biological process
Evidence codes: ISS sequence or structural similarity

Genes annotated directly (1):
- GLUL (glutamate-ammonia ligase): involved in, ISS

GO term: intracellular ammonium homeostasis
A homeostatic process involved in the maintenance of a steady state level of ammonium within a cell.
Identifier: GO:0097275
Synonyms: cellular ammonia homeostasis; cellular ammonium homeostasis
Parent terms: is a intracellular chemical homeostasis; is a ammonium homeostasis
